Transcription factor: BRD9 (bromodomain containing 9) (part 1 of 4)
Species: Homo sapiens
Database: TFLink, small- and large-scale evidence

Targets (13959):
A1BG, A2M, AAAS, AACS, AADAT, AAGAB, AAK1, AAMDC, AAMP, AANAT, AAR2, AARD, AARS1, AARS2, AARSD1, AASDH, AASDHPPT, AATF, ABAT, ABCA1, ABCA2, ABCA3, ABCA4, ABCA5, ABCA6,
ABCA7, ABCA8, ABCB1, ABCB10, ABCB6, ABCB7, ABCB8, ABCB9, ABCC1, ABCC10, ABCC11, ABCC12, ABCC3, ABCC4, ABCC5, ABCC8, ABCD1, ABCD2, ABCD3, ABCD4, ABCE1, ABCF1, ABCF2, ABCF3, ABCG1,
ABCG2, ABCG4, ABHD10, ABHD11, ABHD12, ABHD13, ABHD14A, ABHD14A-ACY1, ABHD14B, ABHD15, ABHD16A, ABHD17A, ABHD17B, ABHD17C, ABHD18, ABHD2, ABHD3, ABHD4, ABHD5, ABHD6, ABHD8, ABI1, ABI2, ABITRAM, ABL1,
ABL2, ABLIM1, ABLIM2, ABLIM3, ABR, ABRACL, ABRAXAS1, ABRAXAS2, ABT1, ABTB1, ABTB2, ABTB3, ACAA1, ACAA2, ACACA, ACACB, ACAD10, ACAD11, ACAD8, ACAD9, ACADM, ACADSB, ACADVL, ACAP1, ACAP2,
ACAP3, ACAT1, ACAT2, ACBD3, ACBD4, ACBD5, ACBD6, ACBD7, ACCS, ACD, ACER2, ACER3, ACHE, ACIN1, ACKR2, ACKR3, ACLY, ACO1, ACO2, ACOT11, ACOT12, ACOT13, ACOT2, ACOT7, ACOT8,
ACOT9, ACOX1, ACOX2, ACOX3, ACP1, ACP2, ACP3, ACP6, ACRBP, ACSF2, ACSF3, ACSL1, ACSL3, ACSL4, ACSL5, ACSL6, ACSM3, ACSS1, ACSS2, ACTA1, ACTB, ACTG1, ACTL6A, ACTL6B, ACTL8,
ACTMAP, ACTN1, ACTN2, ACTN3, ACTN4, ACTR10, ACTR1A, ACTR1B, ACTR2, ACTR3, ACTR3B, ACTR3C, ACTR5, ACTR6, ACTR8, ACVR1, ACVR1B, ACVR1C, ACVR2A, ACVR2B, ACY1, ACY3, ACYP1, ACYP2, ADA,
ADA2, ADAM10, ADAM11, ADAM12, ADAM15, ADAM17, ADAM19, ADAM20, ADAM22, ADAM28, ADAM32, ADAM9, ADAMDEC1, ADAMTS1, ADAMTS10, ADAMTS13, ADAMTS14, ADAMTS15, ADAMTS17, ADAMTS2, ADAMTS20, ADAMTS3, ADAMTS6, ADAMTS7, ADAMTS9,
ADAMTSL2, ADAMTSL3, ADAMTSL4, ADAMTSL5, ADAP1, ADAP2, ADAR, ADARB1, ADAT1, ADAT2, ADAT3, ADCK1, ADCK2, ADCK5, ADCY1, ADCY3, ADCY4, ADCY5, ADCY6, ADCY7, ADCY9, ADCYAP1, ADD1, ADD2, ADD3,
ADGB, ADGRA2, ADGRA3, ADGRB1, ADGRB2, ADGRB3, ADGRD1, ADGRE2, ADGRE3, ADGRE5, ADGRF3, ADGRG1, ADGRG5, ADGRG6, ADGRG7, ADGRL1, ADGRL2, ADGRL3, ADH5, ADHFE1, ADIPOR1, ADIPOR2, ADISSP, ADK, ADM,
ADM2, ADM5, ADNP, ADNP2, ADO, ADORA1, ADORA2A, ADORA2B, ADORA3, ADPGK, ADPRHL1, ADPRM, ADPRS, ADRA1A, ADRA1B, ADRA1D, ADRA2A, ADRA2B, ADRA2C, ADRB1, ADRB3, ADRM1, ADSL, ADSS1, ADSS2,
ADTRP, AEBP1, AEBP2, AEN, AFAP1, AFDN, AFF1, AFF2, AFF3, AFF4, AFG1L, AFG2A, AFG2B, AFG3L2, AFMID, AFTPH, AGA, AGAP1, AGAP2, AGAP3, AGBL2, AGBL3, AGBL4, AGBL5, AGFG1,
AGFG2, AGGF1, AGK, AGL, AGMO, AGO1, AGO2, AGO3, AGO4, AGPAT1, AGPAT2, AGPAT3, AGPAT4, AGPAT5, AGPS, AGR2, AGRN, AGTPBP1, AGTR1, AGTRAP, AGXT, AHCTF1, AHCY, AHCYL1, AHCYL2,
AHDC1, AHI1, AHNAK, AHNAK2, AHR, AHRR, AHSA1, AHSA2P, AIDA, AIF1, AIF1L, AIFM1, AIFM2, AIG1, AIMP1, AIMP2, AIP, AIPL1, AIRE, AIRIM, AJM1, AJUBA, AK1, AK2, AK3,
AK4, AK5, AK6, AK7, AK9, AKAIN1, AKAP1, AKAP10, AKAP11, AKAP12, AKAP13, AKAP17A, AKAP19, AKAP3, AKAP6, AKAP7, AKAP8, AKAP8L, AKAP9, AKIP1, AKIRIN1, AKIRIN2, AKNA, AKNAD1, AKR1A1,
AKR1B1, AKR1B15, AKR1C1, AKR1C3, AKR1D1, AKR1E2, AKR7A2, AKT1, AKT1S1, AKT2, AKT3, AKTIP, ALAD, ALAS1, ALCAM, ALDH16A1, ALDH18A1, ALDH1A2, ALDH1A3, ALDH1B1, ALDH1L1, ALDH1L2, ALDH2, ALDH3A1, ALDH3A2,
ALDH3B1, ALDH4A1, ALDH5A1, ALDH6A1, ALDH7A1, ALDH8A1, ALDH9A1, ALDOA, ALDOC, ALG1, ALG10, ALG10B, ALG11, ALG12, ALG13, ALG14, ALG2, ALG3, ALG5, ALG6, ALG8, ALG9, ALK, ALKAL1, ALKAL2,
ALKBH1, ALKBH2, ALKBH3, ALKBH4, ALKBH5, ALKBH6, ALKBH7, ALKBH8, ALMS1, ALOX12B, ALOX15, ALOX5, ALOX5AP, ALOXE3, ALPK1, ALPK2, ALPL, ALS2, ALS2CL, ALX4, ALYREF, AMACR, AMBRA1, AMD1, AMDHD1,
AMDHD2, AMER1, AMER3, AMFR, AMH, AMIGO1, AMIGO2, AMIGO3, AMMECR1, AMMECR1L, AMN, AMN1, AMOTL1, AMOTL2, AMPD2, AMPD3, AMZ2, ANAPC1, ANAPC10, ANAPC11, ANAPC13, ANAPC15, ANAPC16, ANAPC2, ANAPC4,
ANAPC5, ANAPC7, ANG, ANGEL1, ANGEL2, ANGPT1, ANGPT2, ANGPTL1, ANGPTL2, ANGPTL4, ANGPTL6, ANK1, ANK2, ANK3, ANKAR, ANKDD1A, ANKEF1, ANKFY1, ANKH, ANKHD1, ANKHD1-EIF4EBP3, ANKIB1, ANKLE1, ANKLE2, ANKMY1,
ANKMY2, ANKRA2, ANKRD10, ANKRD11, ANKRD12, ANKRD13A, ANKRD13B, ANKRD13C, ANKRD13C-DT, ANKRD13D, ANKRD16, ANKRD17, ANKRD18A, ANKRD18B, ANKRD2, ANKRD20A2P, ANKRD20A3P, ANKRD20A4P, ANKRD22, ANKRD23, ANKRD24, ANKRD26, ANKRD27, ANKRD28, ANKRD29,
ANKRD31, ANKRD33B, ANKRD34A, ANKRD35, ANKRD36, ANKRD36B, ANKRD36C, ANKRD37, ANKRD39, ANKRD40, ANKRD42, ANKRD44, ANKRD45, ANKRD46, ANKRD49, ANKRD50, ANKRD52, ANKRD53, ANKRD54, ANKRD6, ANKRD60, ANKRD63, ANKRD7, ANKRD9, ANKS1A,
ANKS1B, ANKS3, ANKS6, ANKUB1, ANKZF1, ANLN, ANO1, ANO10, ANO3, ANO6, ANO7, ANO8, ANO9, ANP32A, ANP32B, ANP32E, ANPEP, ANTKMT, ANTXR1, ANTXR2, ANXA1, ANXA11, ANXA13, ANXA2, ANXA2R,
ANXA3, ANXA4, ANXA5, ANXA6, ANXA7, AOAH, AOPEP, AP1AR, AP1B1, AP1G1, AP1G2, AP1M1, AP1S1, AP1S2, AP1S3, AP2A1, AP2A2, AP2B1, AP2M1, AP2S1, AP3B1, AP3B2, AP3D1, AP3M1, AP3M2,
AP3S1, AP3S2, AP4B1, AP4E1, AP4M1, AP4S1, AP5B1, AP5M1, AP5S1, AP5Z1, APAF1, APBA1, APBA2, APBA3, APBB1, APBB1IP, APBB2, APBB3, APC, APC2, APCDD1, APCDD1L, APEH, APEX1, APEX2,
APH1A, APH1B, API5, APIP, APLF, APLN, APLP1, APLP2, APMAP, APOBEC3B, APOBEC3C, APOBEC3D, APOBEC3F, APOBEC3G, APOBEC3H, APOBR, APOC1, APOC2, APOE, APOL2, APOL3, APOL4, APOL6, APOLD1, APOM,
APOO, APOOL, APP, APPBP2, APPL1, APPL2, APRT, APTX, AQP1, AQP11, AQP6, AQP7, AQR, ARAF, ARAP1, ARAP2, ARAP3, ARB2A, ARC, ARCN1, AREG, AREL1, ARF1, ARF3, ARF4,
ARF5, ARF6, ARFGAP1, ARFGAP2, ARFGAP3, ARFGEF1, ARFGEF2, ARFGEF3, ARFIP1, ARFIP2, ARFRP1, ARG2, ARGLU1, ARHGAP1, ARHGAP10, ARHGAP11A, ARHGAP11B, ARHGAP12, ARHGAP15, ARHGAP17, ARHGAP20, ARHGAP21, ARHGAP22, ARHGAP23, ARHGAP24,
ARHGAP25, ARHGAP26, ARHGAP27, ARHGAP28, ARHGAP30, ARHGAP31, ARHGAP32, ARHGAP33, ARHGAP4, ARHGAP40, ARHGAP42, ARHGAP44, ARHGAP45, ARHGAP5, ARHGAP6, ARHGAP9, ARHGDIA, ARHGDIB, ARHGDIG, ARHGEF1, ARHGEF10, ARHGEF10L, ARHGEF11, ARHGEF12, ARHGEF16,
ARHGEF17, ARHGEF18, ARHGEF19, ARHGEF2, ARHGEF25, ARHGEF26, ARHGEF28, ARHGEF3, ARHGEF37, ARHGEF39, ARHGEF4, ARHGEF40, ARHGEF6, ARHGEF7, ARHGEF9, ARID1A, ARID1B, ARID2, ARID3A, ARID3B, ARID3C, ARID4A, ARID4B, ARID5A, ARID5B,
ARIH1, ARIH2, ARIH2OS, ARK2C, ARK2N, ARL1, ARL11, ARL13B, ARL14EP, ARL14EPL, ARL15, ARL16, ARL17A, ARL2, ARL2-SNX15, ARL2BP, ARL3, ARL4A, ARL4C, ARL4D, ARL5A, ARL5B, ARL5C, ARL6, ARL6IP1,
ARL6IP4, ARL6IP5, ARL6IP6, ARL8A, ARL8B, ARLN, ARMC1, ARMC10, ARMC12, ARMC2, ARMC5, ARMC6, ARMC7, ARMC8, ARMC9, ARMCX2, ARMCX3, ARMCX4, ARMCX5, ARMCX6, ARMH1, ARMH3, ARMH4, ARNT, ARNT2,
ARPC1A, ARPC1B, ARPC2, ARPC3, ARPC4, ARPC4-TTLL3, ARPC5, ARPC5L, ARPIN, ARPIN-AP3S2, ARPP19, ARPP21, ARRB1, ARRB2, ARRDC1, ARRDC2, ARRDC3, ARSA, ARSB, ARSG, ARSI, ARSK, ART5, ARTN, ARV1,
ARVCF, ARX, ASAH1, ASAH2B, ASAP1, ASAP2, ASAP3, ASB1, ASB2, ASB3, ASB5, ASB6, ASB7, ASB8, ASCC1, ASCC2, ASCC3, ASCL2, ASDURF, ASF1A, ASF1B, ASGR1, ASGR2, ASH1L, ASH2L,
ASIC1, ASIC3, ASL, ASMTL, ASNS, ASNSD1, ASPDH, ASPH, ASPHD1, ASPHD2, ASPNAT, ASPSCR1, ASRGL1, ASS1, ASTE1, ASTL, ASTN2, ASXL1, ASXL2, ASXL3, ATAD1, ATAD2, ATAD2B, ATAD3A, ATAD3B,
ATAD5, ATAT1, ATCAY, ATE1, ATF1, ATF2, ATF3, ATF4, ATF5, ATF6, ATF6B, ATF7, ATF7-NPFF, ATF7IP, ATF7IP2, ATG10, ATG101, ATG12, ATG13, ATG14, ATG16L1, ATG16L2, ATG2A, ATG3, ATG4A,
ATG4B, ATG4C, ATG4D, ATG5, ATG7, ATG9A, ATG9B, ATIC, ATL1, ATL2, ATL3, ATM, ATMIN, ATN1, ATOH8, ATOSA, ATOSB, ATOX1, ATP10A, ATP10B, ATP10D, ATP11A, ATP11B, ATP11C, ATP13A1,
ATP13A2, ATP13A3, ATP13A4, ATP1A1, ATP1A3, ATP1B1, ATP1B2, ATP1B3, ATP23, ATP2A1, ATP2A2, ATP2A3, ATP2B1, ATP2B4, ATP2C1, ATP4A, ATP5F1A, ATP5F1B, ATP5F1C, ATP5F1D, ATP5F1E, ATP5IF1, ATP5MC1, ATP5MC2, ATP5MC3,
ATP5ME, ATP5MF, ATP5MF-PTCD1, ATP5MG, ATP5MJ, ATP5MK, ATP5PB, ATP5PD, ATP5PF, ATP5PO, ATP6AP1, ATP6AP1L, ATP6AP2, ATP6V0A1, ATP6V0A2, ATP6V0B, ATP6V0C, ATP6V0D1, ATP6V0E1, ATP6V0E2, ATP6V1A, ATP6V1B2, ATP6V1C1, ATP6V1D, ATP6V1E1,
ATP6V1E2, ATP6V1F, ATP6V1G1, ATP6V1G2, ATP6V1G2-DDX39B, ATP6V1H, ATP7A, ATP7B, ATP8A1, ATP8A2, ATP8B1, ATP8B2, ATP8B3, ATP8B4, ATP9A, ATP9B, ATPAF1, ATPAF2, ATPSCKMT, ATR, ATRAID, ATRIP, ATRN, ATRNL1, ATRX,
ATXN1, ATXN10, ATXN1L, ATXN2, ATXN2L, ATXN3, ATXN7, ATXN7L1, ATXN7L2, ATXN7L3, ATXN7L3B, AUH, AUNIP, AUP1, AURKA, AURKAIP1, AURKB, AUTS2, AVEN, AVIL, AVL9, AVPI1, AXDND1, AXIN1, AXIN2,
AXL, AZI2, AZIN1, AZIN2, AZU1, B2M, B3GALNT2, B3GALT4, B3GALT6, B3GAT1, B3GAT3, B3GLCT, B3GNT2, B3GNT4, B3GNT5, B3GNT7, B3GNT8, B4GALNT1, B4GALNT4, B4GALT1, B4GALT2, B4GALT3, B4GALT4, B4GALT5, B4GALT6,
B4GALT7, B4GAT1, B9D1, B9D2, BAALC, BABAM1, BABAM2, BACE1, BACE2, BACH1, BACH2, BAD, BAG1, BAG2, BAG3, BAG4, BAG5, BAG6, BAHCC1, BAHD1, BAIAP2, BAIAP2L1, BAIAP3, BAK1, BAMBI,
BANF1, BANK1, BANP, BAP1, BAP18, BARD1, BARHL1, BARHL2, BARX2, BASP1, BATF, BATF2, BATF3, BAX, BAZ1A, BAZ1B, BAZ2A, BAZ2B, BBC3, BBIP1, BBLN, BBOF1, BBS1, BBS10, BBS12,
BBS2, BBS4, BBS7, BBS9, BBX, BCAM, BCAN, BCAP29, BCAP31, BCAR1, BCAR3, BCAS2, BCAS3, BCAS4, BCAT1, BCAT2, BCCIP, BCDIN3D, BCKDHA, BCKDHB, BCKDK, BCL10, BCL11A, BCL11B, BCL2,
BCL2A1, BCL2L1, BCL2L11, BCL2L12, BCL2L13, BCL2L2, BCL3, BCL6, BCL6B, BCL7A, BCL7B, BCL7C, BCL9, BCL9L, BCLAF1, BCO2, BCOR, BCORL1, BCR, BCS1L, BDH1, BDH2, BDKRB2, BDNF, BDP1,
BEAN1, BECN1, BEGAIN, BEND3, BEND6, BEND7, BEST1, BEST3, BET1, BET1L, BEX2, BEX3, BEX4, BFAR, BFSP1, BGN, BHLHA15, BHLHE23, BHLHE40, BHLHE41, BICC1, BICD1, BICD2, BICDL1, BICRA,
BICRAL, BID, BIK, BIN1, BIN2, BIN3, BIRC2, BIRC5, BIRC6, BIRC7, BIVM, BKGD, BLACE, BLCAP, BLM, BLMH, BLOC1S1, BLOC1S2, BLOC1S3, BLOC1S5, BLOC1S5-TXNDC5, BLOC1S6, BLTP1, BLTP2, BLTP3A,
BLTP3B, BLVRA, BLVRB, BLZF1, BMAL1, BMAL2, BMERB1, BMF, BMI1, BMP1, BMP2, BMP2K, BMP4, BMP5, BMP6, BMP7, BMP8A, BMP8B, BMPER, BMPR1A, BMPR1B, BMPR2, BMS1, BNC2, BNIP1,
BNIP2, BNIP3, BNIP3L, BOC, BOD1, BOD1L1, BOK, BOLA1, BOLA3, BOP1, BORA, BORCS5, BORCS7, BORCS8, BPGM, BPHL, BPI, BPNT1, BPNT2, BPTF, BRAF, BRAP, BRAT1, BRCA1, BRCA2,
BRCC3, BRD1, BRD10, BRD2, BRD3, BRD3OS, BRD4, BRD7, BRD8, BRD9, BRDT, BRF1, BRF2, BRI3, BRI3BP, BRICD5, BRINP2, BRIP1, BRIX1, BRK1, BRME1, BRMS1, BRMS1L, BROX, BRPF1,
BRPF3, BRSK1, BRSK2, BRWD1, BRWD3, BSCL2, BSDC1, BSG, BSN, BST2, BSX, BTAF1, BTBD1, BTBD10, BTBD19, BTBD2, BTBD3, BTBD6, BTBD7, BTBD8, BTBD9, BTD, BTF3, BTF3L4, BTG1,
BTG2, BTG3, BTK, BTN2A1, BTN2A2, BTN3A1, BTNL9, BTRC, BUB1, BUB1B, BUB3, BUD13, BUD23, BUD31, BYSL, BZW1, BZW2, C10orf143, C10orf90, C11orf21, C11orf24, C11orf42, C11orf65, C11orf68, C11orf71,
C11orf91, C11orf96, C11orf97, C11orf98, C12orf42, C12orf43, C12orf56, C12orf57, C12orf60, C12orf76, C13orf46, C14orf119, C14orf132, C14orf93, C15orf40, C15orf61, C15orf62, C16orf46, C16orf54, C16orf89, C16orf95, C17orf100, C17orf107, C17orf113, C17orf58,
C17orf67, C17orf75, C18orf21, C18orf32, C18orf54, C19orf12, C19orf25, C19orf38, C19orf44, C19orf47, C19orf48P, C19orf53, C19orf73, C19orf81, C1D, C1GALT1, C1GALT1C1, C1GALT1C1L, C1orf105, C1orf122, C1orf159, C1orf174, C1orf198, C1orf21, C1orf216,
C1orf35, C1orf50, C1orf52, C1orf53, C1orf54, C1orf56, C1orf74, C1QA, C1QBP, C1QL1, C1QL3, C1QL4, C1QTNF1, C1QTNF12, C1QTNF6, C1QTNF7, C1QTNF8, C1R, C1RL, C1S, C2, C20orf141, C20orf203, C20orf96, C21orf58,
C21orf91, C22orf23, C22orf31, C22orf39, C22orf42, C22orf46P, C2CD2, C2CD2L, C2CD3, C2CD4A, C2CD4C, C2CD5, C2orf15, C2orf42, C2orf68, C2orf69, C2orf76, C2orf78, C2orf81, C2orf92, C3, C3AR1, C3orf36, C3orf38, C3orf49,
C3orf52, C3orf62, C3orf80, C3orf86P, C4orf33, C4orf36, C4orf46, C5, C5AR1, C5AR2, C5orf15, C5orf22, C5orf24, C5orf34, C5orf47, C5orf63, C6orf118, C6orf120, C6orf136, C6orf47, C6orf52, C6orf62, C6orf89, C7, C7orf25,
C7orf57, C8G, C8orf33, C8orf44, C8orf48, C8orf58, C8orf76, C8orf82, C8orf88, C9, C9orf40, C9orf43, C9orf50, C9orf72, C9orf78, C9orf85, CA1, CA10, CA11, CA13, CA14, CA2, CA8, CAAP1, CAB39,
CAB39L, CABCOCO1, CABIN1, CABLES1, CABLES2, CABP1, CABYR, CACFD1, CACHD1, CACNA1A, CACNA1B, CACNA1C, CACNA1D, CACNA1G, CACNA1H, CACNA2D1, CACNA2D2, CACNA2D4, CACNB1, CACNB2, CACNB3, CACNB4, CACNG2, CACTIN, CACUL1,
CACYBP, CAD, CADM1, CADM2, CADPS2, CAGE1, CALB1, CALB2, CALCA, CALCB, CALCOCO1, CALCOCO2, CALCRL, CALD1, CALHM2, CALHM5, CALHM6, CALM1, CALM2, CALM3, CALR, CALR3, CALU, CAMK1, CAMK1D,
CAMK2D, CAMK2G, CAMK2N1, CAMK2N2, CAMK4, CAMKK1, CAMKK2, CAMKMT, CAMKV, CAMLG, CAMP, CAMSAP1, CAMSAP2, CAMSAP3, CAMTA1, CAMTA2, CAND1, CAND2, CANT1, CANX, CAP1, CAPG, CAPN1, CAPN10, CAPN12,
CAPN14, CAPN15, CAPN2, CAPN5, CAPN7, CAPNS1, CAPRIN1, CAPRIN2, CAPS2, CAPZA1, CAPZA2, CAPZB, CARD10, CARD19, CARD8, CARF, CARHSP1, CARINH, CARM1, CARMIL1, CARMIL2, CARMIL3, CARNMT1, CARNS1, CARS1,
CARS2, CARTPT, CASC3, CASD1, CASK, CASKIN2, CASP1, CASP10, CASP2, CASP3, CASP4, CASP6, CASP7, CASP8, CASP9, CASS4, CAST, CASTOR1, CASTOR3P, CASZ1, CAT, CATIP, CATSPER1, CATSPERD, CATSPERE,
CATSPERG, CATSPERQ, CATSPERZ, CAV1, CAV2, CAVIN2, CBARP, CBFA2T2, CBFA2T3, CBFB, CBL, CBLB, CBLL1, CBLN1, CBLN2, CBLN3, CBR1, CBR4, CBX1, CBX2, CBX3, CBX4, CBX5, CBX6, CBX7,
CBX8, CBY1, CC2D1A, CC2D1B, CC2D2A, CC2D2B, CCAR1, CCAR2, CCBE1, CCDC102A, CCDC102B, CCDC106, CCDC107, CCDC110, CCDC112, CCDC116, CCDC117, CCDC12, CCDC121, CCDC124, CCDC125, CCDC126, CCDC127, CCDC13, CCDC134,
CCDC136, CCDC137, CCDC138, CCDC14, CCDC140, CCDC142, CCDC144A, CCDC144NL, CCDC146, CCDC148, CCDC149, CCDC15, CCDC150, CCDC157, CCDC159, CCDC163, CCDC167, CCDC169, CCDC170, CCDC171, CCDC174, CCDC177, CCDC178, CCDC18, CCDC180,
CCDC181, CCDC183, CCDC184, CCDC186, CCDC188, CCDC190, CCDC191, CCDC192, CCDC194, CCDC196, CCDC22, CCDC24, CCDC25, CCDC27, CCDC28A, CCDC28A-AS1, CCDC28B, CCDC3, CCDC30, CCDC32, CCDC33, CCDC34, CCDC38, CCDC39, CCDC40,
CCDC42, CCDC43, CCDC47, CCDC51, CCDC57, CCDC59, CCDC6, CCDC61, CCDC62, CCDC63, CCDC66, CCDC69, CCDC7, CCDC71, CCDC71L, CCDC74A, CCDC77, CCDC78, CCDC8, CCDC80, CCDC82, CCDC83, CCDC85A, CCDC85C, CCDC86,
CCDC87, CCDC88A, CCDC88B, CCDC88C, CCDC9, CCDC90B, CCDC91, CCDC92, CCDC93, CCDC97, CCDC9B, CCHCR1, CCK, CCL2, CCL22, CCL23, CCL27, CCL3, CCL3L1, CCL4, CCL4L1, CCL5, CCL7, CCM2, CCM2L,
CCN1, CCN2, CCN3, CCN4, CCNA1, CCNA2, CCNB1, CCNB1IP1, CCNB2, CCNB3, CCNC, CCND1, CCND2, CCND3, CCNDBP1, CCNE1, CCNE2, CCNF, CCNG1, CCNG2, CCNH, CCNI, CCNJ, CCNJL, CCNK,
CCNL1, CCNL2, CCNO, CCNQ, CCNT1, CCNT2, CCNY, CCNYL1, CCP110, CCPG1, CCR1, CCR10, CCR2, CCR4, CCR5, CCR6, CCR7, CCS, CCSAP, CCSER1, CCSER2, CCT2, CCT3, CCT4, CCT5,
CCT6A, CCT6B, CCT7, CCT8, CCZ1, CCZ1B, CD101, CD109, CD151, CD163, CD163L1, CD164, CD180, CD1C, CD1D, CD209, CD22, CD24, CD244, CD248, CD274, CD276, CD28, CD2AP, CD2BP2,
CD300A, CD300LB, CD300LG, CD302, CD320, CD33, CD34, CD36, CD37, CD3D, CD3E, CD4, CD44, CD46, CD47, CD48, CD53, CD55, CD58, CD59, CD6, CD63, CD68, CD69, CD7,
CD72, CD74, CD80, CD81, CD82, CD83, CD84, CD86, CD8A, CD9, CD93, CD99, CD99L2, CDA, CDADC1, CDAN1, CDC123, CDC14A, CDC14B, CDC16, CDC20, CDC20B, CDC23, CDC25A, CDC25B,
CDC25C, CDC26, CDC27, CDC34, CDC37, CDC37L1, CDC40, CDC42, CDC42BPA, CDC42BPB, CDC42BPG, CDC42EP1, CDC42EP2, CDC42EP3, CDC42EP4, CDC42EP5, CDC42SE1, CDC42SE2, CDC45, CDC50A, CDC50B, CDC5L, CDC6, CDC7, CDC73,
CDCA2, CDCA3, CDCA4, CDCA5, CDCA7, CDCA7L, CDCA8, CDH10, CDH11, CDH12, CDH15, CDH18, CDH2, CDH22, CDH23, CDH24, CDH26, CDH3, CDH4, CDH6, CDHR2, CDHR3, CDIN1, CDIP1, CDIPT,
CDK1, CDK10, CDK11A, CDK11B, CDK12, CDK13, CDK14, CDK15, CDK16, CDK17, CDK18, CDK19, CDK2, CDK20, CDK2AP1, CDK2AP2, CDK3, CDK4, CDK5, CDK5R1, CDK5R2, CDK5RAP1, CDK5RAP2, CDK5RAP3, CDK6,
CDK7, CDK8, CDK9, CDKAL1, CDKL1, CDKL3, CDKL4, CDKN1A, CDKN1B, CDKN1C, CDKN2A, CDKN2AIP, CDKN2B, CDKN2C, CDKN2D, CDKN3, CDNF, CDO1, CDON, CDPF1, CDR2, CDR2L, CDS1, CDS2, CDT1,
CDV3, CDX2, CDYL, CEACAM1, CEACAM21, CEACAM7, CEBPA, CEBPB, CEBPD, CEBPE, CEBPG, CEBPZ, CEBPZOS, CECR2, CELA3B, CELF1, CELF2, CELF3, CELF4, CELF5, CELF6, CELSR1, CELSR2, CELSR3, CEMIP,
CEMIP2, CEMP1, CENATAC, CEND1, CENPA, CENPB, CENPBD1P, CENPC, CENPE, CENPF, CENPH, CENPI, CENPK, CENPL, CENPM, CENPN, CENPO, CENPP, CENPQ, CENPS, CENPS-CORT, CENPT, CENPU, CENPV, CENPW,
CENPX, CEP104, CEP112, CEP120, CEP128, CEP131, CEP135, CEP15, CEP152, CEP162, CEP164, CEP170, CEP170B, CEP19, CEP192, CEP20, CEP250, CEP290, CEP295, CEP350, CEP41, CEP43, CEP44, CEP57, CEP57L1,
CEP63, CEP68, CEP70, CEP72, CEP76, CEP78, CEP83, CEP85, CEP85L, CEP89, CEP95, CEP97, CEPT1, CERCAM, CERK, CERKL, CERS1, CERS2, CERS4, CERS5, CERS6, CERT1, CES1, CES2, CES3,
CES5A, CETN2, CETN3, CFAP107, CFAP119, CFAP126, CFAP141, CFAP144, CFAP157, CFAP184, CFAP20, CFAP206, CFAP20DC, CFAP210, CFAP221, CFAP251, CFAP263, CFAP276, CFAP298, CFAP298-TCP10L, CFAP300, CFAP36, CFAP410, CFAP418, CFAP43,
CFAP44, CFAP46, CFAP52, CFAP54, CFAP57, CFAP58, CFAP61, CFAP65, CFAP68, CFAP69, CFAP73, CFAP74, CFAP77, CFAP90, CFAP91, CFAP92, CFAP96, CFAP97, CFAP99, CFDP1, CFH, CFL1, CFL2, CFLAR, CFP,
CFTR, CGAS, CGB1, CGB2, CGB7, CGGBP1, CGN, CGNL1, CGRRF1, CHAC1, CHAC2, CHAD, CHAF1A, CHAF1B, CHAMP1, CHCHD1, CHCHD10, CHCHD2, CHCHD3, CHCHD4, CHCHD5, CHCHD6, CHCHD7, CHCT1, CHD1,
CHD1L, CHD2, CHD3, CHD4, CHD5, CHD6, CHD7, CHD8, CHD9, CHEK1, CHEK2, CHERP, CHFR, CHGA, CHGB, CHI3L2, CHIC2, CHID1, CHIT1, CHKA, CHKB, CHKB-CPT1B, CHLSN, CHM, CHML,
CHMP1A, CHMP1B, CHMP2A, CHMP2B, CHMP3, CHMP4A, CHMP4B, CHMP5, CHMP6, CHMP7, CHN1, CHN2, CHODL, CHORDC1, CHP1, CHPF, CHPF2, CHPT1, CHRAC1, CHRD, CHRDL2, CHRNA3, CHRNA4, CHRNA5, CHRNA7,
CHRNB1, CHRNE, CHST1, CHST10, CHST11, CHST12, CHST13, CHST14, CHST15, CHST2, CHST3, CHST7, CHST8, CHSY1, CHSY3, CHTF18, CHTF8, CHTOP, CHUK, CHURC1, CHURC1-FNTB, CIAO1, CIAO2A, CIAO2B, CIAO3,
CIAPIN1, CIB1, CIB2, CIB4, CIBAR1, CIBAR2, CIC, CIDEA, CIDEB, CIITA, CILK1, CILP, CIMAP1C, CIMIP5, CIMIP6, CINP, CIP2A, CIPC, CIRBP, CIRSR, CISD1, CISD2, CISD3, CISH, CIT,
CITED1, CITED2, CITED4, CIZ1, CKAP2, CKAP2L, CKAP4, CKAP5, CKB, CKLF, CKLF-CMTM1, CKS1B, CKS2, CLASP1, CLASP2, CLASRP, CLBA1, CLCC1, CLCF1, CLCN2, CLCN3, CLCN4, CLCN5, CLCN6, CLCN7,
CLDN1, CLDN11, CLDN12, CLDN16, CLDN23, CLDN4, CLDN6, CLDN9, CLDND1, CLDND2, CLEC10A, CLEC11A, CLEC12B, CLEC16A, CLEC17A, CLEC2A, CLEC2D, CLEC2L, CLEC3B, CLEC4G, CLECL1, CLGN, CLHC1, CLIC1, CLIC4,
CLIC6, CLINT1, CLIP1, CLIP2, CLIP3, CLIP4, CLK1, CLK2, CLK3, CLK4, CLMB, CLMN, CLMP, CLN3, CLN5, CLN6, CLN8, CLNS1A, CLOCK, CLP1, CLPB, CLPP, CLPTM1, CLPTM1L, CLPX,
CLSPN, CLSTN1, CLSTN2, CLSTN3, CLTA, CLTB, CLTC, CLTCL1, CLU, CLUH, CLUL1, CLXN, CLYBL, CMAS, CMBL, CMC1, CMC2, CMC4, CMIP, CMPK1, CMPK2, CMSS1, CMTM3, CMTM4, CMTM6,
CMTM7, CMTM8, CMTR1, CMTR2, CNBD1, CNBD2, CNBP, CNDP1, CNDP2, CNEP1R1, CNGA1, CNGA4, CNIH1, CNIH2, CNIH3, CNIH4, CNKSR3, CNN2, CNN3, CNNM2, CNNM3, CNNM4, CNOT1, CNOT10, CNOT11,
CNOT12, CNOT2, CNOT3, CNOT4, CNOT6, CNOT6L, CNOT7, CNOT8, CNOT9, CNP, CNPPD1, CNPY1, CNPY2, CNPY4, CNR1, CNR2, CNRIP1, CNST, CNTD1, CNTFR, CNTLN, CNTN1, CNTN2, CNTN4, CNTNAP1,
CNTNAP2, CNTNAP5, CNTRL, CNTROB, COA1, COA3, COA4, COA5, COA6, COA7, COA8, COASY, COBLL1, COCH, COG1, COG2, COG3, COG4, COG5, COG6, COG7, COG8, COIL, COL11A2, COL12A1,
COL13A1, COL14A1, COL15A1, COL16A1, COL18A1, COL19A1, COL1A1, COL1A2, COL20A1, COL21A1, COL23A1, COL25A1, COL26A1, COL27A1, COL2A1, COL3A1, COL4A1, COL4A2, COL4A3, COL4A4, COL4A5, COL4A6, COL5A1, COL5A2, COL5A3,
COL6A1, COL6A2, COL6A3, COL7A1, COL8A1, COL8A2, COL9A2, COL9A3, COLEC11, COLEC12, COLGALT1, COMMD1, COMMD10, COMMD2, COMMD3, COMMD3-BMI1, COMMD4, COMMD5, COMMD6, COMMD7, COMMD8, COMMD9, COMP, COMT, COMTD1,
COP1, COPA, COPB1, COPB2, COPE, COPG1, COPG2, COPRS, COPS2, COPS3, COPS4, COPS5, COPS6, COPS7A, COPS7B, COPS8, COPS9, COPZ1, COQ10A, COQ10B, COQ2, COQ3, COQ4, COQ5, COQ6,
COQ7, COQ8A, COQ8B, COQ9, CORIN, CORO1A, CORO1B, CORO1C, CORO2A, CORO2B, CORO6, CORO7, CORO7-PAM16, COTL1, COX10, COX11, COX14, COX15, COX16, COX17, COX18, COX19, COX20, COX4I1, COX5A,
COX5B, COX6A1, COX6B1, COX6B2, COX6C, COX7A2, COX7A2L, COX7B, COX7C, COX8A, COXFA4, COXFA4L2, COXFA4L3, CP, CPA1, CPA4, CPAMD8, CPAP, CPD, CPE, CPEB1, CPEB2, CPEB3, CPEB4, CPED1,
CPLANE1, CPLANE2, CPLX1, CPLX2, CPLX3, CPM, CPNE1, CPNE2, CPNE3, CPNE5, CPNE7, CPNE8, CPOX, CPPED1, CPQ, CPS1, CPSF1, CPSF2, CPSF3, CPSF4, CPSF4L, CPSF6, CPSF7, CPT1A, CPT1B,
CPT1C, CPT2, CPTP, CPVL, CPXM1, CRABP1, CRABP2, CRACD, CRACDL, CRACR2A, CRACR2B, CRADD, CRAMP1, CRAT, CRBN, CRCP, CREB1, CREB3, CREB3L1, CREB3L2, CREB3L3, CREB3L4, CREB5, CREBBP, CREBL2,
CREBRF, CREBZF, CREG1, CREG2, CRELD1, CRELD2, CREM, CRHR1, CRHR2, CRIM1, CRIP1, CRIP2, CRIPAK, CRIPT, CRISPLD2, CRK, CRKL, CRLF1, CRLF2, CRLF3, CRLS1, CRMP1, CRNKL1, CROCC, CROT,
CRPPA, CRTAC1, CRTAM, CRTAP, CRTC1, CRTC2, CRTC3, CRY1, CRY2, CRYAB, CRYBA2, CRYBG1, CRYBG2, CRYBG3, CRYGS, CRYL1, CRYM, CRYZ, CRYZL1, CS, CSAD, CSDE1, CSE1L, CSF1, CSF1R,
CSF2RA, CSF3R, CSGALNACT1, CSGALNACT2, CSH2, CSHL1, CSK, CSKMT, CSMD1, CSMD2, CSMD3, CSNK1A1, CSNK1D, CSNK1E, CSNK1G1, CSNK1G2, CSNK1G3, CSNK2A1, CSNK2A2, CSNK2B, CSPG4, CSPG5, CSPP1, CSRNP1, CSRNP2,
CSRNP3, CSRP2, CST3, CST7, CST9, CSTA, CSTB, CSTF1, CSTF2, CSTF2T, CSTF3, CSTPP1, CT62, CTBP1, CTBP2, CTBS, CTC1, CTCF, CTDNEP1, CTDP1, CTDSP1, CTDSP2, CTDSPL, CTDSPL2, CTH,
CTHRC1, CTIF, CTNNA1, CTNNA2, CTNNAL1, CTNNB1, CTNNBIP1, CTNNBL1, CTNND1, CTNS, CTPS1, CTPS2, CTR9, CTRL, CTSA, CTSB, CTSC, CTSD, CTSF, CTSG, CTSH, CTSK, CTSL, CTSO, CTSS,
CTSV, CTSZ, CTTN, CTTNBP2, CTTNBP2NL, CTU1, CTU2, CTXN1, CTXN2, CUEDC1, CUEDC2, CUL1, CUL2, CUL3, CUL4A, CUL4B, CUL5, CUL7, CUL9, CUTA, CUTC, CUX1, CUX2, CWC15, CWC22,
CWC25, CWC27, CWF19L1, CWF19L2, CX3CL1, CXADR, CXCL12, CXCL14, CXCL16, CXCL2, CXCL6, CXCL8, CXCR2, CXCR3, CXCR4, CXorf38, CXorf58, CXXC1, CXXC4, CXXC5, CYB561, CYB561A3, CYB561D1, CYB561D2, CYB5A,
CYB5B, CYB5D1, CYB5D2, CYB5R1, CYB5R2, CYB5R3, CYB5R4, CYB5R5, CYBA, CYBB, CYBC1, CYBRD1, CYC1, CYCS, CYFIP1, CYFIP2, CYGB, CYLD, CYP1A1, CYP1B1, CYP20A1, CYP24A1, CYP26A1, CYP26B1, CYP27C1,
CYP2D6, CYP2E1, CYP2R1, CYP2U1, CYP2W1, CYP39A1, CYP46A1, CYP4F22, CYP4V2, CYP51A1, CYREN, CYRIA, CYRIB, CYS1, CYSLTR1, CYSLTR2, CYSRT1, CYSTM1, CYTH1, CYTH2, CYTH3, CYTH4, CZIB, D2HGDH, DAAM1,
DAAM2, DAB1, DAB2, DAB2IP, DACH1, DACT1, DACT3, DAD1, DAG1, DAGLA, DAGLB, DALRD3, DAND5, DAO, DAP, DAP3, DAPK1, DAPK2, DAPK3, DAPP1, DARS1, DARS2, DAXX, DAZAP1, DAZAP2,
DBF4, DBF4B, DBI, DBN1, DBNDD1, DBNDD2, DBNL, DBP, DBR1, DBT, DBX2, DCAF1, DCAF10, DCAF11, DCAF12, DCAF13, DCAF15, DCAF16, DCAF17, DCAF4, DCAF5, DCAF6, DCAF7, DCAF8, DCAKD,
DCBLD1, DCBLD2, DCK, DCLK1, DCLK2, DCLK3, DCLRE1A, DCLRE1B, DCLRE1C, DCN, DCP1A, DCP1B, DCP2, DCPH1, DCTD, DCTN1, DCTN2, DCTN3, DCTN4, DCTN5, DCTN6, DCTPP1, DCUN1D1, DCUN1D2, DCUN1D3,
DCUN1D4, DCUN1D5, DCXR, DDA1, DDAH1, DDAH2, DDB1, DDB2, DDHD1, DDHD2, DDI2, DDIAS, DDIT3, DDIT4, DDN, DDOST, DDR1, DDR2, DDRGK1, DDX1, DDX11, DDX17, DDX18, DDX19A, DDX19B,
DDX20, DDX21, DDX23, DDX24, DDX25, DDX27, DDX28, DDX31, DDX39A, DDX39B, DDX3X, DDX3Y, DDX41, DDX42, DDX43, DDX46, DDX47, DDX49, DDX5, DDX50, DDX51, DDX52, DDX54, DDX55, DDX56,
DDX59, DDX6, DDX60L, DEAF1, DECR1, DECR2, DEDD, DEDD2, DEF6, DEF8, DEFB1, DEFB121, DEFB125, DEGS1, DEK, DELE1, DEMA1, DENND10, DENND11, DENND1A, DENND1B, DENND1C, DENND2A, DENND2B, DENND2C,
DENND2D, DENND3, DENND4A, DENND4B, DENND4C, DENND5A, DENND5B, DENND6A, DENND6B, DENR, DEPDC1, DEPDC1B, DEPDC4, DEPDC5, DEPDC7, DEPP1, DEPTOR, DERA, DERL1, DERL2, DERL3, DERPC, DESI1, DESI2, DET1,
DEXI, DFFA, DFFB, DGAT1, DGAT2, DGCR6L, DGCR8, DGKA, DGKD, DGKE, DGKG, DGKH, DGKQ, DGKZ, DGLUCY, DGUOK, DHCR24, DHCR7, DHDDS, DHDH, DHFR, DHFR2, DHODH, DHPS, DHRS1,
DHRS11, DHRS12, DHRS13, DHRS3, DHRS4, DHRS7, DHRS7B, DHRS9, DHRSX, DHTKD1, DHX15, DHX16, DHX29, DHX30, DHX32, DHX33, DHX34, DHX35, DHX36, DHX37, DHX38, DHX40, DHX57, DHX58, DHX8,
DHX9, DIABLO, DIAPH1, DIAPH2, DIAPH3, DICER1, DIDO1, DIMT1, DIO2, DIO3, DIP2A, DIP2B, DIP2C, DIPK1A, DIPK1B, DIPK2A, DIRAS1, DIRAS2, DIS3, DIS3L, DIS3L2, DISC1, DISP1, DISP2, DISP3,
DIXDC1, DKC1, DKFZp434P228, DKK1, DKK3, DKKL1, DLAT, DLC1, DLD, DLEU1, DLG1, DLG2, DLG3, DLG4, DLG5, DLGAP3, DLGAP4, DLGAP5, DLK2, DLL1, DLL3, DLL4, DLST, DLX1, DLX2,
DLX3, DLX4, DLX6, DMAC2, DMAC2L, DMAP1, DMBX1, DMC1, DMGDH, DMKN, DMPK, DMRT2, DMRT3, DMRTA2, DMTF1, DMTN, DMWD, DMXL1, DMXL2, DNA2, DNAAF1, DNAAF10, DNAAF11, DNAAF19, DNAAF2,
DNAAF3, DNAAF4, DNAAF5, DNAAF8, DNAAF9, DNAH10, DNAH10OS, DNAH11, DNAH14, DNAH2, DNAH3, DNAH6, DNAH7, DNAH9, DNAI1, DNAI3, DNAI4, DNAI7, DNAJA1, DNAJA2, DNAJA3, DNAJB1, DNAJB11, DNAJB12, DNAJB13,
DNAJB14, DNAJB2, DNAJB4, DNAJB5, DNAJB6, DNAJB9, DNAJC1, DNAJC10, DNAJC11, DNAJC12, DNAJC13, DNAJC14, DNAJC16, DNAJC17, DNAJC18, DNAJC19, DNAJC2, DNAJC21, DNAJC22, DNAJC24, DNAJC25, DNAJC25-GNG10, DNAJC27, DNAJC28, DNAJC3,
DNAJC30, DNAJC4, DNAJC6, DNAJC7, DNAJC8, DNAJC9, DNAL1, DNAL4, DNASE1, DNASE1L1, DNASE2, DNER, DNHD1, DNLZ, DNM1, DNM1L, DNM2, DNM3, DNMBP, DNMT1, DNMT3A, DNMT3B, DNPEP, DNPH1, DNTTIP1,
DNTTIP2, DOC2A, DOCK10, DOCK11, DOCK2, DOCK3, DOCK4, DOCK5, DOCK6, DOCK7, DOCK8, DOCK9, DOHH, DOK1, DOK2, DOK3, DOK4, DOK6, DOK7, DOLK, DOLPP1, DONSON, DOP1A, DOP1B, DORIP1,
DOT1L, DPAGT1, DPCD, DPEP1, DPEP2, DPF1, DPF2, DPF3, DPH1, DPH2, DPH3, DPH5, DPH6, DPH7, DPM1, DPM2, DPM3, DPP10, DPP3, DPP4, DPP8, DPP9, DPY19L1, DPY19L2, DPY19L3,
DPY19L4, DPY30, DPYD, DPYSL2, DPYSL3, DPYSL5, DQX1, DR1, DRAM1, DRAM2, DRAP1, DRAXIN, DRC10, DRC11, DRC12, DRC3, DRC4, DRC5, DRC8, DRC9, DRD1, DRD3, DRD4, DRG1, DRG2,
DROSHA, DSCAML1, DSCC1, DSE, DSG2, DSN1, DSP, DST, DSTN, DSTYK, DTD1, DTD2, DTL, DTNA, DTNB, DTNBP1, DTWD1, DTWD2, DTX1, DTX3, DTX3L, DTX4, DTYMK, DUS1L, DUS2,
DUS3L, DUS4L, DUSP1, DUSP10, DUSP11, DUSP12, DUSP13B, DUSP14, DUSP16, DUSP18, DUSP19, DUSP2, DUSP22, DUSP23, DUSP28, DUSP3, DUSP4, DUSP5, DUSP6, DUSP7, DUSP8, DUSP9, DUT, DUX4, DVL1,
DVL2, DVL3, DXO, DYM, DYNC1H1, DYNC1I1, DYNC1I2, DYNC1LI1, DYNC1LI2, DYNC2H1, DYNC2I1, DYNC2I2, DYNC2LI1, DYNLL1, DYNLL2, DYNLRB1, DYNLRB2, DYNLT1, DYNLT2, DYNLT2B, DYNLT3, DYNLT4, DYRK1A, DYRK1B, DYRK2,
DYRK3, DYRK4, DYSF, DZANK1, DZIP1, DZIP1L, DZIP3, E2F1, E2F2, E2F3, E2F4, E2F5, E2F6, E2F7, E2F8, E4F1, EAF1, EAF2, EAPP, EARS2, EBAG9, EBF1, EBF2, EBF3, EBF4,
EBNA1BP2, EBP, EBPL, ECD, ECE1, ECE2, ECEL1, ECH1, ECHDC1, ECHDC2, ECHS1, ECI1, ECI2, ECPAS, ECSIT, ECT2, EDAR, EDARADD, EDC3, EDC4, EDEM1, EDEM2, EDEM3, EDF1, EDIL3,
EDN1, EDNRA, EDRF1, EEA1, EED, EEF1A1, EEF1A2, EEF1AKMT1, EEF1AKMT2, EEF1AKMT3, EEF1AKMT4, EEF1AKMT4-ECE2, EEF1B2, EEF1D, EEF1E1, EEF1E1-BLOC1S5, EEF1G, EEF2, EEF2K, EEF2KMT, EEFSEC, EEIG1, EEIG2, EEPD1, EFCAB11,
EFCAB12, EFCAB13, EFCAB14, EFCAB5, EFCAB6, EFCAB7, EFCAB8, EFCC1, EFEMP1, EFEMP2, EFHB, EFHC1, EFHD1, EFHD2, EFL1, EFNA1, EFNA2, EFNA3, EFNA4, EFNA5, EFNB1, EFNB2, EFNB3, EFR3A, EFR3B,
EFTUD2, EGFL7, EGFR, EGLN1, EGLN2, EGLN3, EGR1, EGR2, EGR3, EHBP1, EHBP1L1, EHD1, EHD2, EHD3, EHD4, EHHADH, EHMT1, EHMT2, EI24, EID1, EID2B, EIF1, EIF1AD, EIF1AX, EIF1AY
